annulate lamellae
Danio rerio, Gene Ontology annotations

Stacks of endoplasmic reticulum (ER) membranes containing a high density of nuclear pores, thought to form from excess nuclear membrane components, that have been described in a number of different cells. Annulate lamellar membranes are continuous with and embedded within the ER.

Identifier: GO:0005642
Parent terms: is a membrane; part of nuclear outer membrane-endoplasmic reticulum membrane network
Aspect: cellular component
Evidence codes: IDA direct assay

Genes annotated directly (1):
- ranbp2 (RAN binding protein 2): is active in, IDA (part of peridermal cell) PMID:31164446
